GO term: ferritin complex
Species: Drosophila melanogaster
Database: Gene Ontology annotations
Description: A protein complex that binds iron and acts as a major iron storage system. There are three major subclasses of ferritins: the classical ferritins (Ftn), the heme-containing bacterioferritins (Bfr) and the DNA-binding proteins from starved cells (Dps). Ftn and Bfr are made of 24 subunits, whereas Dps are smaller with 12 subunits. Ftn is found in most kindoms, while Bfr and Dps are restricted to prokaryotes.
Identifier: GO:0070288
Parent terms: is a protein-containing complex
Aspect: cellular component
Evidence codes: IDA direct assay

Genes annotated directly (2):
- Fer1HCH (Ferritin 1 heavy chain homologue): part of, IDA PMID:10077577
- Fer2LCH (Ferritin 2 light chain homologue): part of, IDA PMID:10077577
